# thanatophoric dysplasia

Organism: Caenorhabditis elegans
Source: Alliance of Genome Resources disease annotations
Evidence codes: IEA electronic annotation

An osteochondrodysplasia that results in short arms and legs with excess folds of skin.

Associated genes (2):
- egl-15 (Myoblast growth factor receptor egl-15;receptor protein-tyrosine kinase): marker via orthology, IEA based on FGFR3 (Hsa) | implicated via orthology, IEA based on FGFR3 (Hsa), Fgfr3 (Mmu)
- unc-52 (Basement membrane proteoglycan;Basement membrane-specific heparan sulfate proteoglycan core protein;Ig-like domain-containing protein): implicated via orthology, IEA based on Hspg2 (Mmu)

Identifier: DOID:13481
Synonyms: Thanatophoric Dwarfism; Thanatophoric Dwarfisms; thanatophoric dysplasias; thanatophoric short stature
Parent terms: is a osteochondrodysplasia; is a achondroplasia; is a Infant, Newborn, Diseases; is a Congenital Limb Deformities
